# [3-methyl-2-oxobutanoate dehydrogenase (lipoamide)]-phosphatase activity

Organism: Sus scrofa
Source: Gene Ontology annotations
Aspect: molecular function
Evidence codes: IEA electronic annotation

Catalysis of the reaction: H2O + O-phospho-L-seryl-[3-methyl-2-oxobutanoate dehydrogenase] = L-seryl-[3-methyl-2-oxobutanoate dehydrogenase] + phosphate.

Genes annotated directly (1):
- PPM1K (protein phosphatase, Mg2+/Mn2+ dependent 1K): enables, IEA

Identifier: GO:0047385
Synonyms: branched-chain 2-keto acid dehydrogenase phosphatase activity; branched-chain alpha-keto acid dehydrogenase phosphatase; branched-chain oxo-acid dehydrogenase phosphatase activity
Parent terms: is a phosphoprotein phosphatase activity
